Gene list: HP_OCULOMOTOR_APRAXIA
Species: Homo sapiens
Database: MSigDB 2026.2.Hs, Human Phenotype Ontology
Description: Oculomotor apraxia. Ocular motor apraxia is a deficiency in voluntary, horizontal, lateral, fast eye movements (saccades) with retention of slow pursuit movements. The inability to follow objects visually is often compensated by head movements. There may be decreased smooth pursuit, and cancelation of the vestibulo-ocular reflex. [https://orcid.org/0000-0002-0736-9199, PMID:20615230]
Exact source: HP:0000657

Members (128):
- ABCD1 (ATP binding cassette subfamily D member 1)
- AFG3L2 (AFG3 like matrix AAA peptidase subunit 2)
- AHI1 (Abelson helper integration site 1)
- APP (amyloid beta precursor protein)
- APTX (aprataxin)
- ARL13B (ARF like GTPase 13B)
- ARL3 (ARF like GTPase 3)
- ARMC9 (armadillo repeat containing 9)
- ATP1A2 (ATPase Na+/K+ transporting subunit alpha 2)
- ATP1A3 (ATPase Na+/K+ transporting subunit alpha 3)
- ATXN2 (ataxin 2)
- B9D1 (B9 domain containing 1)
- B9D2 (B9 domain containing 2)
- BCR (BCR activator of RhoGEF and GTPase)
- BLTP1 (bridge-like lipid transfer protein family member 1)
- BRAF (B-Raf proto-oncogene, serine/threonine kinase)
- CACNA1A (calcium voltage-gated channel subunit alpha1 A)
- CACNA1G (calcium voltage-gated channel subunit alpha1 G)
- CBY1 (chibby 1, beta catenin antagonist)
- CC2D2A (coiled-coil and C2 domain containing 2A)
- CCT3 (chaperonin containing TCP1 subunit 3)
- CEP104 (centrosomal protein 104)
- CEP120 (centrosomal protein 120)
- CEP290 (centrosomal protein 290)
- CEP41 (centrosomal protein 41)
- CHN1 (chimerin 1)
- COG8 (component of oligomeric golgi complex 8)
- CPLANE1 (ciliogenesis and planar polarity effector complex subunit 1)
- CRKL (CRK like proto-oncogene, adaptor protein)
- CSPP1 (centrosome and spindle pole associated protein 1)
- CWF19L1 (CWF19 like cell cycle control factor 1)
- DLAT (dihydrolipoamide S-acetyltransferase)
- EBF3 (EBF transcription factor 3)
- EEFSEC (eukaryotic elongation factor, selenocysteine-tRNA specific)
- EXOSC3 (exosome component 3)
- FA2H (fatty acid 2-hydroxylase)
- GBA1 (glucosylceramidase beta 1)
- GPAA1 (glycosylphosphatidylinositol anchor attachment 1)
- GRID2 (glutamate ionotropic receptor delta type subunit 2)
- H4C11 (H4 clustered histone 11)
- HECTD4 (HECT domain E3 ubiquitin protein ligase 4)
- HYLS1 (HYLS1 centriolar and ciliogenesis associated)
- IFT172 (intraflagellar transport 172)
- IFT74 (intraflagellar transport 74)
- INPP5E (inositol polyphosphate-5-phosphatase E)
- ITPR1 (inositol 1,4,5-trisphosphate receptor type 1)
- KATNIP (katanin interacting protein)
- KCNH1 (potassium voltage-gated channel subfamily H member 1)
- KDM1A (lysine demethylase 1A)
- KIAA0586 (KIAA0586)
- KIAA0753 (KIAA0753)
- KRAS (KRas proto-oncogene, GTPase)
- LAMA1 (laminin subunit alpha 1)
- MAFB (MAF bZIP transcription factor B)
- MAP2K1 (mitogen-activated protein kinase kinase 1)
- MAP2K2 (mitogen-activated protein kinase kinase 2)
- MAPK1 (mitogen-activated protein kinase 1)
- MAPT (microtubule associated protein tau)
- MAST1 (microtubule associated serine/threonine kinase 1)
- MAU2 (MAU2 sister chromatid cohesion factor)
- MKS1 (MKS transition zone complex subunit 1)
- MRE11 (MRE11 double strand break repair nuclease)
- MT-TL2 (mitochondrially encoded tRNA leucine 2 (CUN))
- MYO9A (myosin IXA)
- MYT1L (myelin transcription factor 1 like)
- NGLY1 (N-glycanase 1)
- NOTCH3 (notch receptor 3)
- NPHP1 (nephrocystin 1)
- NUP54 (nucleoporin 54)
- OFD1 (OFD1 centriole and centriolar satellite protein)
- PDE6D (phosphodiesterase 6D)
- PEX10 (peroxisomal biogenesis factor 10)
- PEX2 (peroxisomal biogenesis factor 2)
- PEX6 (peroxisomal biogenesis factor 6)
- PGAP2 (post-GPI attachment to proteins 2)
- PGAP3 (post-GPI attachment to proteins phospholipase 3)
- PIBF1 (progesterone immunomodulatory binding factor 1)
- PIGL (phosphatidylinositol glycan anchor biosynthesis class L)
- PIGO (phosphatidylinositol glycan anchor biosynthesis class O)
- PIGV (phosphatidylinositol glycan anchor biosynthesis class V)
- PIGW (phosphatidylinositol glycan anchor biosynthesis class W)
- PIGY (phosphatidylinositol glycan anchor biosynthesis class Y)
- PIK3R5 (phosphoinositide-3-kinase regulatory subunit 5)
- PMPCA (peptidase, mitochondrial processing subunit alpha)
- PNKP (polynucleotide kinase 3'-phosphatase)
- PNPT1 (polyribonucleotide nucleotidyltransferase 1)
- PSEN1 (presenilin 1)
- PSEN2 (presenilin 2)
- RHOBTB2 (Rho related BTB domain containing 2)
- RNU6ATAC (RNA, U6atac small nuclear)
- RORA (RAR related orphan receptor A)
- RPGRIP1L (RPGRIP1 like)
- RPS6KC1 (ribosomal protein S6 kinase C1)
- SALL4 (spalt like transcription factor 4)
- SCN2A (sodium voltage-gated channel alpha subunit 2)
- SETX (senataxin)
- SLC1A3 (solute carrier family 1 member 3)
- SLC2A1 (solute carrier family 2 member 1)
- SLC30A9 (solute carrier family 30 member 9)
- SORL1 (sortilin related receptor 1)
- SOX3 (SRY-box transcription factor 3)
- SPR (sepiapterin reductase)
- SQSTM1 (sequestosome 1)
- STUB1 (STIP1 homology and U-box containing protein 1)
- SUFU (SUFU negative regulator of hedgehog signaling)
- TCTN1 (tectonic family member 1)
- TCTN2 (tectonic family member 2)
- TCTN3 (tectonic family member 3)
- TMEM107 (transmembrane protein 107)
- TMEM138 (transmembrane protein 138)
- TMEM216 (transmembrane protein 216)
- TMEM218 (transmembrane protein 218)
- TMEM231 (transmembrane protein 231)
- TMEM237 (transmembrane protein 237)
- TMEM67 (transmembrane protein 67)
- TOE1 (target of EGR1, exonuclease)
- TOGARAM1 (TOG array regulator of axonemal microtubules 1)
- TOMM40 (translocase of outer mitochondrial membrane 40)
- TPP1 (tripeptidyl peptidase 1)
- TREM2 (triggering receptor expressed on myeloid cells 2)
- TUBA1A (tubulin alpha 1a)
- TUBB2B (tubulin beta 2B class IIb)
- TUBB3 (tubulin beta 3 class III)
- TUBB4A (tubulin beta 4A class IVa)
- TYROBP (transmembrane immune signaling adaptor TYROBP)
- UFC1 (ubiquitin-fold modifier conjugating enzyme 1)
- XRCC1 (X-ray repair cross complementing 1)
- ZC4H2 (zinc finger C4H2-type containing)
